Compound: PD243007
Species: Homo sapiens
Database: Probes & Drugs

Targets (4):
- AURKA (aurora kinase A): biochemical pActivity 6.01
- INCENP (inner centromere protein): biochemical pActivity 6.1
- TPX2 (TPX2 microtubule nucleation factor): biochemical pActivity 6.01
- AURKB (aurora kinase B): biochemical pActivity 6.1
